# urticaria pigmentosa

Organism: Homo sapiens
Source: Rat Genome Database disease ontology annotations
Evidence codes: IAGP association of genotype and phenotype

The most common form of cutaneous mastocytosis (MASTOCYTOSIS, CUTANEOUS) that occurs primarily in children. It is characterized by the multiple small reddish-brown pigmented pruritic macules and papules.

Genes annotated directly (1):
- KIT (KIT proto-oncogene, receptor tyrosine kinase): IAGP from ClinVar PMID:11208730; IAGP from ClinVar PMID:23020152; IAGP from ClinVar PMID:25741868

Identifier: DOID:12309
Synonyms: Maculopapular Cutaneous Mastocytosis; UP/MPCM
Parent terms: is a pigmentation disease; is a cutaneous mastocytosis
